# cyclic-GMP-AMP transmembrane import across plasma membrane

Organism: Sus scrofa
Source: Gene Ontology annotations
Aspect: biological process
Evidence codes: IBA biological aspect of ancestor; IEA electronic annotation

The directed movement of cyclic-GMP-AMP from outside of a cell, across the plasma membrane and into the cytosol.

Genes annotated directly (5):
- LRRC8A (leucine rich repeat containing 8 VRAC subunit A): involved in, IBA; IEA
- LRRC8B (leucine rich repeat containing 8 VRAC subunit B): involved in, IBA
- LRRC8C (leucine rich repeat containing 8 VRAC subunit C): involved in, IEA
- LRRC8E (leucine rich repeat containing 8 VRAC subunit E): involved in, IEA
- SHOC2 (SHOC2 leucine rich repeat scaffold protein): involved in, IBA

Identifier: GO:0140361
Parent terms: is a purine ribonucleotide transport; is a adenine nucleotide transport; is a cyclic nucleotide transport; is a import across plasma membrane; is a guanine nucleotide transmembrane transport
